Disease: Porokeratosis, Disseminated Superficial Actinic, 8
Species: Homo sapiens
Database: Rat Genome Database disease ontology annotations
Description: Porokeratosis is a rare skin disorder characterized by one or more annular plaques with a surrounding raised horny border that spreads centrifugally. Variants of porokeratosis have been described that differ in morphologic shape, distribution, and clinical course (Schamroth et al., 1997). However, as noted by Sybert (2010), the existence of several families with expression of more than one variant of porokeratosis among members, and individuals expressing more than one variant, suggest that the distinctions among these variants may be artificial. Disseminated superficial actinic porokeratosis (DSAP) is the most common subtype of porokeratosis. It is characterized by multiple small, annular, anhidrotic, keratotic lesions that are located predominantly on sun-exposed areas of the skin, such as the face, neck, and distal limbs. The lesions typically begin to develop in adolescence and reach near-complete penetrance by the third or fourth decade of life. POROK8 is caused by heterozygous mutation in the SLC17A9 gene on chromosome 20q13. (OMIM)
Identifier: DOID:9006909
Synonyms: POROK8; porokeratosis 8, disseminated superficial actinic type; SLC17A9-RELATED CONDITION
Parent terms: is a porokeratosis
Evidence codes: IAGP association of genotype and phenotype

Genes annotated directly (1):
- SLC17A9 (solute carrier family 17 member 9): IAGP from ClinVar; IAGP from OMIM; IAGP from ClinVar PMID:25741868; 1 more
